Set: grm7
Organism: Homo sapiens
Source: Harmonizome dataset GeneRIF Biological Term Annotations
Set type: biological term
Association: gene-biological term associations from literature-supported statements describing functions of genes
Measurement: association by literature curation
glutamate receptor, metabotropic 7. L-glutamate is the major excitatory neurotransmitter in the central nervous system, and it activates both ionotropic and metabotropic glutamate receptors. Glutamatergic neurotransmission is involved in most aspects of normal brain function and can be perturbed in many neuropathologic conditions. The metabotropic glutamate receptors are a family of G protein-coupled receptors that have been divided into three groups on the basis of sequence homology, putative signal transduction mechanisms, and pharmacologic properties. Group I includes GRM1 and GRM5, and these receptors have been shown to activate phospholipase C. Group II includes GRM2 and GRM3, while Group III includes GRM4, GRM6, GRM7 and GRM8. Group II and III receptors are linked to the inhibition of the cyclic AMP cascade but differ in their agonist selectivities. Multiple transcript variants encoding different isoforms have been found for this gene. [provided by RefSeq, Jun 2009] (NCBI Entrez Gene Database, 2917)

Genes (3):
PCLO, GRM7, SLC6A4
